Relations of Homo sapiens FABP4 in curated interaction databases, through Pathway Commons

FABP4 interacts with ABCG1 (BioGRID) [PMID 26296893]; ACP1 (HPRD) [PMID 1304913]; ACTB (IntAct/BioGRID) [PMID 21900206]; CHD3 (IntAct/BioGRID) [PMID 21900206]; EXT2 (IntAct/BioGRID) [PMID 17353931]; FOXN3 (BioGRID) [PMID 33961781]; FXYD7 (BioGRID) [PMID 12093728]; GDF5 (IntAct/BioGRID) [PMID 28514442, 33961781]; INSR (HPRD) [PMID 1648089]; LIPE (BioGRID/HPRD) [PMID 10318917, 15456755, 17785468]; OAZ3 (IntAct/BioGRID) [PMID 28514442, 33961781]; OSTF1 (IntAct/BioGRID) [PMID 17353931]; PRKCI (IntAct/BioGRID) [PMID 21900206]; SCG5 (BioGRID) [PMID 33961781]; SNCG (IntAct/BioGRID) [PMID 17353931]; TFAP2C (IntAct) [PMID 24835590]; TNFAIP3 (BioGRID) [PMID 34839354]; TNK2 (BioGRID) [PMID 19144635]; USP15 (IntAct/BioGRID) [PMID 19615732]; VIM (IntAct/BioGRID/HPRD) [PMID 16169070, 21900206]; VIPR2 (BioGRID) [PMID 33961781]; ZBED1 (IntAct/BioGRID) [PMID 21900206]; ZNF16 (IntAct) [PMID 21874239].